Mitochondrial matrix protein P1 (HSPD1)
Therapeutic Target Database, clinical trial target

Gene: HSPD1
Synonyms: P60 lymphocyte protein; HuCHA60; Hsp60; Heat shock protein 60; HSP-60; Chaperonin 60; CPN60; 60 kDa heat shock protein, mitochondrial; 60 kDa chaperonin
Class: Chaperonin ATPase
EC number: EC 5.6.1.7
Function: Together with Hsp10, facilitates the correct folding of imported proteins. May also prevent misfolding and promote the refolding and proper assembly of unfolded polypeptides generated under stress conditions in the mitochondrial matrix. The functional units of these chaperonins consist of heptameric rings of the large subunit Hsp60, which function as a back-to-back double ring. In a cyclic reaction, Hsp60 ring complexes bind one unfolded substrate protein per ring, followed by the binding of ATP and association with 2 heptameric rings of the co-chaperonin Hsp10. This leads to sequestration of the substrate protein in the inner cavity of Hsp60 where, for a certain period of time, it can fold undisturbed by other cell components. Synchronous hydrolysis of ATP in all Hsp60 subunits results in the dissociation of the chaperonin rings and the release of ADP and the folded substrate protein. Chaperonin implicated in mitochondrial protein import and macromolecular assembly.

Drugs by highest clinical status
Phase 3: DiaPep-277 (modulator)
